# GO0006407 rrna export from nucleus

Organism: Mus musculus
Source: miEAA, miRWalk GO mature

microRNAs (2):
- mmu-miR-9-5p
- mmu-miR-324-3p
